Organism: Saccharomyces cerevisiae
Source: YeastEnrichr library GO Biological Process 2018
Set type: genes annotated to a Gene Ontology biological process

Genes (13):
SPC98 TUB4 BIM1 MPS1 BCP1 KIP3 CDC5 SFI1 SPC97 CDC28 KIP1 CIN8 NDC1

Gene list: spindle assembly (GO:0051225)
